N-cadherin signaling events
Homo sapiens, Harmonizome dataset PID Pathways

Link: http://public.ndexbio.org/#/network/5fc9c1e1-6194-11e5-8ac5-06603eb7f303
Set type: pathway
Association: protein-pathway associations from curated pathways
Measurement: association by literature curation

Genes (33):
PTPN11 MYL2 JUP GJA1 MAPRE1 AXIN1 DCTN1 CTNND1 PLCG1 CDH2 PTPN1 RHOA GAP43 KIF5B CTTN PIK3CA ROCK1 CNR1 PIP5K1C DAGLA PIK3R1 MAPK8 CDC42 GRIA2 CAMK2G
DAGLB FER LRP5 CTNNB1 FGFR1 RAC1 GSN CTNNA1
